cell differentiation involved in metanephros development
Homo sapiens, Harmonizome dataset GO Biological Process Annotations 2023

The process in which relatively unspecialized cells acquire specialized structural and/or functional features that characterize the cells of the metanephros as it progresses from its formation to the mature state. (Gene Ontology, GO_0072202)

Link: http://amigo.geneontology.org/amigo/term/GO_0072202
Set type: biological process
Association: gene-biological process associations from curated gene annotations
Measurement: association by literature curation

Genes (10):
- SALL1 (spalt like transcription factor 1)
- PAX2 (paired box 2)
- OXSR1 (oxidative stress responsive kinase 1)
- TCF21 (transcription factor 21)
- PAX8 (paired box 8)
- SIX2 (SIX homeobox 2)
- STAT1 (signal transducer and activator of transcription 1)
- BMP4 (bone morphogenetic protein 4)
- WNT4 (Wnt family member 4)
- POU3F3 (POU class 3 homeobox 3)
